# autoimmune lymphoproliferative syndrome type 4

Organism: Mus musculus
Source: Alliance of Genome Resources disease annotations
Evidence codes: IEA electronic annotation

An autoimmune lymphoproliferative syndrome that has material basis in somatic mutation in the NRAS gene or the KRAS gene on chromosome 12p12.

Associated genes (1):
- Nras (Nras proto-oncogene, GTPase): implicated via orthology, IEA based on NRAS (Hsa)

Identifier: DOID:0110117
Synonyms: ALPS4; ALPS type 4; ALPS type IV; autoimmune lymphoproliferative syndrome type IV; RALD; RAS-associated autoimmune leukoproliferative disease
Parent terms: is a autosomal dominant disease; is a autoimmune lymphoproliferative syndrome
